Organism: Mus musculus
Source: MSigDB 2026.2.Mm, Mammalian Phenotype Ontology

Members (17):
Cckbr, Trim50, Kcnq1, Ptgs1, Nkx6-3, Atp4a, Gast, Rogdi, Ptgs2, Mcoln1, Slc26a9, Clic5, Il6st, Snx10, Hrh2, Kcne2, Atp4b

Gene set: MP_ABNORMAL_STOMACH_PH
anomaly in the function of the secretory and buffer systems of the stomach that control the relative acidity or alkalinity, as measured by the concentration of the hydrogen ion
Exact source: MP:0008004
